Organism: Mus musculus
Source: Enrichr library CellMarker 2024
Set type: marker genes of a cell type
Resource: http://bio-bigdata.hrbmu.edu.cn/CellMarker/

Genes (93):
- Abcg2 (ATP binding cassette subfamily G member 2 (Junior blood group))
- Acvrl1 (activin A receptor, type II-like 1)
- Adgrf5 (adhesion G protein-coupled receptor F5)
- Adgrl4 (adhesion G protein-coupled receptor L4)
- Apcdd1 (adenomatosis polyposis coli down-regulated 1)
- Bcl6b (B cell CLL/lymphoma 6, member B)
- Ca4 (carbonic anhydrase 4)
- Cavin2 (caveolae associated 2)
- Ccdc141 (coiled-coil domain containing 141)
- Cd300lg (CD300 molecule like family member G)
- Cd93 (CD93 antigen)
- Cdh5 (cadherin 5)
- Cgnl1 (cingulin-like 1)
- Cldn5 (claudin 5)
- Clic5 (chloride intracellular channel 5)
- Cxcl12 (C-X-C motif chemokine ligand 12)
- Cyyr1 (cysteine and tyrosine-rich protein 1)
- Egfl7 (EGF-like domain 7)
- Emcn (endomucin)
- Eng (endoglin)
- Epas1 (endothelial PAS domain protein 1)
- Erg (ETS transcription factor)
- Esam (endothelial cell-specific adhesion molecule)
- Ets1 (Ets proto-oncogene 1, transcription factor)
- Flii (flightless I actin binding protein)
- Flt1 (FMS-like tyrosine kinase 1)
- Fn1 (fibronectin 1)
- Foxf2 (forkhead box F2)
- Foxp1 (forkhead box P1)
- Foxq1 (forkhead box Q1)
- Fzd6 (frizzled class receptor 6)
- Hey1 (hairy/enhancer-of-split related with YRPW motif 1)
- Hmcn1 (hemicentin 1)
- Hspb1 (heat shock protein family B (small) member 1)
- Hspg2 (perlecan (heparan sulfate proteoglycan 2))
- Ifitm3 (interferon induced transmembrane protein 3)
- Igfbp7 (insulin-like growth factor binding protein 7)
- Itga1 (integrin alpha 1)
- Itga4 (integrin alpha 4)
- Itm2a (integral membrane protein 2A)
- Jcad (junctional cadherin 5 associated)
- Kank3 (KN motif and ankyrin repeat domains 3)
- Kdr (kinase insert domain protein receptor)
- Kitl (kit ligand)
- Klf2 (Kruppel-like transcription factor 2 (lung))
- Lama4 (laminin, alpha 4)
- Lef1 (lymphoid enhancer binding factor 1)
- Lmntd1 (lamin tail domain containing 1)
- Lsr (lipolysis stimulated lipoprotein receptor)
- Ly75 (lymphocyte antigen 75)
- Mecom (MDS1 and EVI1 complex locus)
- Mfsd2a (MFSD2 lysolipid transporter A, lysophospholipid)
- Nos3 (nitric oxide synthase 3, endothelial cell)
- Nostrin (nitric oxide synthase trafficker)
- Ocln (occludin)
- Palmd (palmdelphin)
- Paqr5 (progestin and adipoQ receptor family member V)
- Pcp4l1 (Purkinje cell protein 4-like 1)
- Pecam1 (platelet/endothelial cell adhesion molecule 1)
- Pglyrp1 (peptidoglycan recognition protein 1)
- Pltp (phospholipid transfer protein)
- Podxl (podocalyxin-like)
- Ptprb (protein tyrosine phosphatase receptor type B)
- Ramp2 (receptor (calcitonin) activity modifying protein 2)
- Rasgrp3 (RAS, guanyl releasing protein 3)
- Rassf9 (Ras association (RalGDS/AF-6) domain family (N-terminal) member 9)
- Rbpms (RNA binding protein gene with multiple splicing)
- Rgs5 (regulator of G-protein signaling 5)
- Rhoj (ras homolog family member J)
- Sema3c (sema domain, immunoglobulin domain (Ig), short basic domain, secreted, (semaphorin) 3C)
- Sgms1 (sphingomyelin synthase 1)
- Slc16a1 (solute carrier family 16 (monocarboxylic acid transporters), member 1)
- Slc22a8 (solute carrier family 22 (organic anion transporter), member 8)
- Slc2a1 (solute carrier family 2 (facilitated glucose transporter), member 1)
- Slc40a1 (solute carrier family 40 (iron-regulated transporter), member 1)
- Slc7a1 (solute carrier family 7 (cationic amino acid transporter, y+ system), member 1)
- Slc7a5 (solute carrier family 7 (cationic amino acid transporter, y+ system), member 5)
- Slco1c1 (solute carrier organic anion transporter family, member 1c1)
- Slco2b1 (solute carrier organic anion transporter family, member 2b1)
- Smc3 (structural maintenance of chromosomes 3)
- Sox17 (SRY (sex determining region Y)-box 17)
- Sparc (secreted acidic cysteine rich glycoprotein)
- Srgn (serglycin)
- St3gal6 (ST3 beta-galactoside alpha-2,3-sialyltransferase 6)
- Tagln (transgelin)
- Tek (TEK receptor tyrosine kinase)
- Tie1 (tyrosine kinase with immunoglobulin-like and EGF-like domains 1)
- Tm4sf1 (transmembrane 4 superfamily member 1)
- Vcan (versican)
- Vtn (vitronectin)
- Vwf (Von Willebrand factor)
- Wfdc1 (WAP four-disulfide core domain 1)
- Wwtr1 (WW domain containing transcription regulator 1)

Gene list: Endothelial Cell Brain Mouse
